Organism: Homo sapiens
Source: DoRothEA
Confidence scale: A (highest, curated) to E (lowest, predicted from motifs or co-expression)

Confidence A, positive mode of regulation (16):
ASNS ATF3 CEBPB CHAC1 CXCL8 DDIT3 DDIT4 DDR2 DISC1 FGF21 HRK MCL1 NUPR1 PTGS2 TRIB3 VEGFA

Transcription factor: ATF4 (activating transcription factor 4)
